Organism: Homo sapiens
Source: Harmonizome dataset GAD Gene-Disease Associations
Set type: disease
Association: gene-disease associations curated from genetic association studies
Measurement: genetic association by data aggregation from genome-wide association and other genetic association studies

Genes (23):
- ADCYAP1 (adenylate cyclase activating polypeptide 1)
- APOE (apolipoprotein E)
- AQP4 (aquaporin 4)
- CYP1A1 (cytochrome P450 family 1 subfamily A member 1)
- FMO3 (flavin containing dimethylaniline monoxygenase 3)
- GSTT1 (glutathione S-transferase theta 1)
- IL10 (interleukin 10)
- IL1B (interleukin 1 beta)
- IL1RN (interleukin 1 receptor antagonist)
- IL6 (interleukin 6)
- KCNH2 (potassium voltage-gated channel subfamily H member 2)
- KCNQ1 (potassium voltage-gated channel subfamily Q member 1)
- MAOA (monoamine oxidase A)
- NOS1AP (nitric oxide synthase 1 adaptor protein)
- SCN5A (sodium voltage-gated channel alpha subunit 5)
- SFTPA1 (surfactant protein A1)
- SFTPA2 (surfactant protein A2)
- SFTPD (surfactant protein D)
- SLC6A3 (solute carrier family 6 member 3)
- SLC6A4 (solute carrier family 6 member 4)
- TH (tyrosine hydroxylase)
- TNF (tumor necrosis factor)
- TPH2 (tryptophan hydroxylase 2)

Set: sudden infant death
